microRNA set: regulation of cardiac muscle tissue development (GO:0055024)
Species: Mus musculus
Database: miEAA, GO Annotations indirect mature

microRNAs (1):
mmu-miR-24-3p
